Organism: Homo sapiens
Source: Enrichr library DSigDB
Set type: genes related to a drug: targets, kinase assay hits, perturbation signatures and literature links
Resource: http://tanlab.ucdenver.edu/DSigDB/DSigDBv1.0/

Genes (42):
- ABCB1 (ATP binding cassette subfamily B member 1)
- ABCC1 (ATP binding cassette subfamily C member 1 (ABCC1 blood group))
- ABCC4 (ATP binding cassette subfamily C member 4 (PEL blood group))
- ABCG2 (ATP binding cassette subfamily G member 2 (JR blood group))
- ALOX15 (arachidonate 15-lipoxygenase)
- APP (amyloid beta precursor protein)
- AR (androgen receptor)
- BAZ2B (bromodomain adjacent to zinc finger domain 2B)
- CASP3 (caspase 3)
- CASP7 (caspase 7)
- CHRNA4 (cholinergic receptor nicotinic alpha 4 subunit)
- CHRNB2 (cholinergic receptor nicotinic beta 2 subunit)
- CYP19A1 (cytochrome P450 family 19 subfamily A member 1)
- CYP21A2 (cytochrome P450 family 21 subfamily A member 2)
- CYP3A4 (cytochrome P450 family 3 subfamily A member 4)
- DRD3 (dopamine receptor D3)
- ESR1 (estrogen receptor 1)
- FGF22 (fibroblast growth factor 22)
- GABRA1 (gamma-aminobutyric acid type A receptor subunit alpha1)
- GABRB2 (gamma-aminobutyric acid type A receptor subunit beta2)
- GABRG2 (gamma-aminobutyric acid type A receptor subunit gamma2)
- HSD17B10 (hydroxysteroid 17-beta dehydrogenase 10)
- HSPB1 (heat shock protein family B (small) member 1)
- KDM4A (lysine demethylase 4A)
- MAPK1 (mitogen-activated protein kinase 1)
- MAPK3 (mitogen-activated protein kinase 3)
- NFE2L2 (NFE2 like bZIP transcription factor 2)
- NLRP3 (NLR family pyrin domain containing 3)
- NR1H4 (nuclear receptor subfamily 1 group H member 4)
- NR1I2 (nuclear receptor subfamily 1 group I member 2)
- NR3C1 (nuclear receptor subfamily 3 group C member 1)
- PGR (progesterone receptor)
- PLK1 (polo like kinase 1)
- PPARG (peroxisome proliferator activated receptor gamma)
- RECQL (RecQ like helicase)
- SERPINA7 (serpin family A member 7)
- SULT1A1 (sulfotransferase family 1A member 1)
- SULT1E1 (sulfotransferase family 1E member 1)
- TFF1 (trefoil factor 1)
- THRA (thyroid hormone receptor alpha)
- THRB (thyroid hormone receptor beta)
- TTR (transthyretin)

Set: Tetrabromobisphenol A CTD 00001013
